# NONHSAG014479

Organism: Homo sapiens
Source: miEAA, NPInter mature

microRNAs (4):
hsa-miR-362-5p, hsa-miR-330-3p, hsa-miR-329-3p, hsa-miR-300
